Organism: Homo sapiens
Source: miEAA, NPInter mature

microRNAs (25):
- hsa-miR-1-3p
- hsa-miR-1208
- hsa-miR-125a-3p
- hsa-miR-1914-3p
- hsa-miR-19a-3p
- hsa-miR-19b-1-5p
- hsa-miR-206
- hsa-miR-2115-3p
- hsa-miR-214-3p
- hsa-miR-223-3p
- hsa-miR-302c-3p
- hsa-miR-3128
- hsa-miR-421
- hsa-miR-4308
- hsa-miR-4318
- hsa-miR-493-3p
- hsa-miR-499a-3p
- hsa-miR-551b-3p
- hsa-miR-589-3p
- hsa-miR-596
- hsa-miR-612
- hsa-miR-613
- hsa-miR-767-3p
- hsa-miR-892a
- hsa-miR-96-3p

microRNA set: FAM168A
